Organism: Homo sapiens
Source: Enrichr library Rummagene signatures
Set type: gene sets mined from supplementary tables of open-access papers
Resource: https://rummagene.com/

Labelled down (219):
IQGAP3, TUB, SPRR2B, KIFC1, DEPDC1B, SERTM1, CENPI, PKMYT1, RIMKLA, FSHR, TRIP13, NEK2, HJURP, DDIT4L, SPAG5, HSPB6, BUB1B, MYLK3, UHRF1, ANLN, CTSL, FOXM1, CDCA8, PAK3, KCNIP4,
APOBEC3F, MYCN, TNNI3, IHH, PRC1, PRSS12, CCM2L, NXNL2, PTGER3, DLGAP5, GCLC, HSD11B2, NRK, LPL, HMGCS2, CCNB2, CENPA, FOXO4, SHISA6, IL11RA, CDH24, IGF2, RBP3, GALNT18, DGKB,
SCUBE1, AURKA, ZNF880, CDC25C, CKAP2L, CDC20, TEAD1, TROAP, CDH6, HMMR, CSPG5, EDNRA, ST8SIA5, AOC3, SYT4, MELK, ARHGEF15, RAD54L, KIF20A, AKR1B15, FBXO40, LRP8, ASF1B, SPC25, MYBPC3,
KCTD19, WDR62, RGL3, EDARADD, SLC18A2, HASPIN, CELA3A, MYRIP, CDCA2, SHANK1, SPRR2A, KIF4B, TTK, NCAN, TLN2, APOBEC3H, RIMS4, TVP23A, GSTA2, STIL, TAFA5, S1PR3, SACK1D, FAM222A, CDC25A,
C2CD4C, CTSV, MYBL2, KIF14, NCBP2L, TEKT5, UBE2C, ROBO2, ENC1, LINGO1, AKR1B10, SKA3, STYK1, TAFA3, SCARA3, CELA3B, CRIP3, KLHL1, ACKR4, DACH2, SPRR2G, GTSE1, CYP21A2, GSTA5, CLCNKB,
GUCY1A2, SYT7, BIRC5, MYRF, LHCGR, CYP19A1, GSTA1, APOC3, OR51E1, TUBB4A, APOBEC3B, XKR9, FAM107A, MKI67, KIF24, FN3K, PBK, COL11A1, CDC45, SLC2A7, TICRR, SYT6, CLCNKA, NAV1, KNL1,
PLK1, SKA1, APOBEC3G, GPRASP1, HMGCR, ZNF536, E2F8, ESPL1, CYP21A1P, ESR1, LRRC14B, EPHA3, AURKB, CEP55, NCAPG, RRM2, CDCA3, ORC6, KIF18A, KIF4A, SLC30A10, LRATD1, KIF11, NCBP2, GPM6A,
GSTA3, EYA2, SPRR2E, FOXL2, LRP4, CACNB4, POLQ, PKNOX2, TIMP3, CDC6, CYP17A1, CCNB1, MUC4, CLEC2L, CDCA5, SYCP1, SPRR2D, APOBEC3D, PRRT1, ASPG, SPRR2F, NUTM1, H1-5, DEPDC1, TOP2A,
NAV2, RAB17, CENPF, CFTR, EXO1, CCNA2, KIF2C, SMLR1, DTL, CDK1, NCAPH, HSPG2, EFNB1, MCM10, GRID2, KIF18B, INHBA, CYP26B1, GINS1

Set: PMC6591892-12958 2019 489 MOESM3 ESM.xlsx-supplemental tableII-Table S2 Details Of Genes Down-Regulated In The Gns Group Compared With The Control Group
Study: PMC6591892
